Organism: Candida tropicalis MYA-3404
Source: Gene Ontology annotations
Aspect: molecular function
Evidence codes: IEA electronic annotation

Genes annotated directly (1):
- GFA1: enables, IEA

GO term: L-glutamine:D-fructose-6-phosphate transaminase (isomerizing) activity
Catalysis of the reaction: D-fructose 6-phosphate + L-glutamine = D-glucosamine 6-phosphate + L-glutamate.
Identifier: GO:0004360
Synonyms: glucosamine-6-phosphate isomerase (glutamine-forming) activity; glutamine-fructose-6-phosphate transaminase (isomerizing) activity
Parent terms: is a amino acid transaminase activity
